# MP_ABNORMAL_GLUCAGON_SECRETION

Organism: Mus musculus
Source: MSigDB 2026.2.Mm, Mammalian Phenotype Ontology

anomaly in the production or release of this hormone secreted by the alpha cells of the islets of Langerhans; it normally plays a role in regulation of blood glucose concentration, ketone metabolism, and other biochemical and physiological processes

Members (20):
Paupar, Cacna1e, Mir375, Gcgr, Kcnj11, Cadps2, Aldh1b1, Wfs1, Gper1, Ffar1, Nkx2-2, Snap25, Lepr, Il6, Pdx1, Cacna1c, Dbh, Chrm3, Pcsk2, Thra

Exact source: MP:0003565
